Gene set: RCK1
Species: Saccharomyces cerevisiae
Database: YeastEnrichr library PPI Hubs BioGRID 2018
Set type: interaction partners of the named gene

Genes (144):
- ADA2 (chromatin-binding transcription regulator ADA2)
- ADO1 (adenosine kinase)
- AIM17 (Aim17p)
- ALA1 (alanine--tRNA ligase)
- AMD1 (AMP deaminase)
- AQR1 (Aqr1p)
- ARB1 (ATP-binding cassette family ATPase ARB1)
- ARP4 (Arp4p)
- BDF2 (Bdf2p)
- BET1 (Bet1p)
- BIR1 (survivin)
- CAD1 (Cad1p)
- CAT2 (carnitine O-acetyltransferase CAT2)
- CDC13 (telomere-binding protein CDC13)
- DOG1 (2-deoxyglucose-6-phosphatase)
- DRS1 (putative ATP-dependent RNA helicase)
- EAF1 (Eaf1p)
- EKI1 (bifunctional choline kinase/ethanolamine kinase EKI1)
- EMC4 (chaperone EMC4)
- EPL1 (Epl1p)
- ERV46 (retrograde cargo receptor ERV46)
- FSF1 (Fsf1p)
- FUN12 (translation initiation factor eIF5B)
- FUS3 (mitogen-activated serine/threonine-protein kinase FUS3)
- GAL11 (Gal11p)
- GCD11 (translation initiation factor eIF2 subunit gamma)
- GCN5 (histone acetyltransferase GCN5)
- GPH1 (glycogen phosphorylase)
- GRE3 (trifunctional aldehyde reductase/xylose reductase/glucose 1-dehydrogenase (NADP(+)))
- GSF2 (Gsf2p)
- GUS1 (glutamate--tRNA ligase GUS1)
- HFI1 (Hfi1p)
- HOG1 (mitogen-activated protein kinase HOG1)
- HRR25 (serine/threonine protein kinase HRR25)
- HSV2 (phosphatidylinositol-3,5-bisphosphate binding protein HSV2)
- IDH2 (isocitrate dehydrogenase (NAD(+)) IDH2)
- IPA1 (putative polyadenylation protein)
- IRC23 (Irc23p)
- JHD2 (histone demethylase)
- JLP1 (sulfonate dioxygenase)
- LAG1 (sphingosine N-acyltransferase LAG1)
- LFT1 (Lft1p)
- MAM33 (Mam33p)
- MED1 (Med1p)
- MED4 (Med4p)
- MED6 (mediator complex subunit MED6)
- MET17 (bifunctional cysteine synthase/O-acetylhomoserine aminocarboxypropyltransferase MET17)
- MGR3 (Mgr3p)
- MLS1 (malate synthase MLS1)
- MMF1 (isoleucine biosynthesis protein MMF1)
- MRPL9 (mitochondrial 54S ribosomal protein uL3m MRPL9)
- NAP1 (histone chaperone NAP1)
- NBA1 (Nba1p)
- NCL1 (tRNA (cytosine-C5-)-methyltransferase)
- NGG1 (histone acetyltransferase NGG1)
- NOT5 (CCR4-NOT core subunit NOT5)
- NUT1 (Nut1p)
- NUT2 (mediator complex subunit NUT2)
- OPI1 (transcriptional regulator OPI1)
- ORC1 (origin recognition complex subunit 1)
- OSH7 (oxysterol-binding protein related protein OSH7)
- PAC10 (tubulin-binding prefolding complex subunit PAC10)
- PAU8 (seripauperin PAU8)
- PDR12 (ATP-binding cassette multidrug transporter PDR12)
- PEX27 (Pex27p)
- PFS1 (Pfs1p)
- PGK1 (phosphoglycerate kinase)
- PHO85 (cyclin-dependent serine/threonine-protein kinase PHO85)
- PRE10 (proteasome core particle subunit alpha 7)
- PRP40 (snoRNA-splicing protein PRP40)
- PTC1 (type 2C protein phosphatase PTC1)
- PTP1 (tyrosine protein phosphatase PTP1)
- PUF2 (Puf2p)
- QRI1 (UDP-N-acetylglucosamine diphosphorylase)
- RAI1 (decapping nuclease)
- RGR1 (Rgr1p)
- RIM101 (alkaline-responsive transcriptional regulator RIM101)
- RNA1 (GTPase-activating protein RNA1)
- RNH70 (Rnh70p)
- RNT1 (ribonuclease III)
- ROD1 (Rod1p)
- RPA135 (DNA-directed RNA polymerase I core subunit RPA135)
- RPB10 (DNA-directed RNA polymerase core subunit RPB10)
- RPB3 (DNA-directed RNA polymerase II core subunit RPB3)
- RPC40 (DNA-directed RNA polymerase core subunit RPC40)
- RPL43B (60S ribosomal protein eL43 RPL43B)
- RPM2 (ribonuclease P)
- RPN8 (proteasome regulatory particle lid subunit RPN8)
- RRP5 (Rrp5p)
- SAS10 (rRNA-processing protein SAS10)
- SEC2 (guanine nucleotide exchange factor SEC2)
- SFC1 (Sfc1p)
- SGF29 (Sgf29p)
- SGF73 (deubiquitination module subunit SGF73)
- SHE1 (She1p)
- SIN4 (Sin4p)
- SNF1 (AMP-activated serine/threonine-protein kinase catalytic subunit SNF1)
- SNF12 (Snf12p)
- SNF2 (SWI/SNF catalytic subunit SNF2)
- SNF4 (AMP-activated serine/threonine-protein kinase regulatory subunit SNF4)
- SNF5 (Snf5p)
- SNF6 (Snf6p)
- SOH1 (mediator complex subunit SOH1)
- SPT20 (Spt20p)
- SPT3 (transcriptional regulator SPT3)
- SPT4 (transcription elongation factor SPT4)
- SPT7 (SAGA histone acetyltransferase complex subunit SPT7)
- SPT8 (SAGA complex subunit SPT8)
- SRB4 (Srb4p)
- SRB7 (Srb7p)
- SRB8 (Srb8p)
- SSN2 (Ssn2p)
- SSN3 (cyclin-dependent serine/threonine protein kinase SSN3)
- SWI1 (Swi1p)
- SWI3 (Swi3p)
- SWP82 (Swp82p)
- TAF10 (Taf10p)
- TAF12 (Taf12p)
- TAF5 (chromatin modification protein)
- TAF6 (TATA-binding protein-associated factor TAF6)
- THG1 (tRNA guanylyltransferase)
- THS1 (threonine--tRNA ligase THS1)
- TOR1 (phosphatidylinositol kinase-related protein kinase TOR1)
- TRA1 (histone acetyltransferase TRA1)
- TRM13 (tRNA:m4X modification enzyme)
- TRS65 (Trs65p)
- UBP10 (ubiquitin-specific protease UBP10)
- UBP3 (mRNA-binding ubiquitin-specific protease UBP3)
- UBP8 (ubiquitin-specific protease UBP8)
- UBP9 (putative ubiquitin-specific protease UBP9)
- VID27 (Vid27p)
- VPS21 (Rab family GTPase VPS21)
- YAF9 (YEATS domain-containing protein YAF9)
- YDJ1 (type I HSP40 co-chaperone YDJ1)
- YGR210C (uncharacterized protein)
- YHM2 (Yhm2p)
- YJR096W (aldo-keto reductase superfamily protein)
- YJR115W (uncharacterized protein)
- YJR142W (uncharacterized protein)
- YKU70 (ATP-dependent DNA helicase YKU70)
- YMR155W (uncharacterized protein)
- YNL284C-A (gag protein)
- YPR063C (uncharacterized protein)
- ZRC1 (Zn(2+) transporter ZRC1)
